Organism: Mus musculus
Source: MSigDB 2026.2.Mm, GO biological process

Members (18):
Ppargc1a Vps25 Socs5 Gprc5a Rgs9 Socs4 Ptprj Pten Zfyve28 Ramp3 Tsg101 Chmp6 Errfi1 Zgpat Clec12b Park7 Crhbp Cnrip1

Gene set: GOBP_NEGATIVE_REGULATION_OF_SIGNALING_RECEPTOR_ACTIVITY
negative regulation of signaling receptor activity
Exact source: GO:2000272
